Regulator: L3MBTL1 (L3MBTL histone methyl-lysine binding protein 1)
Organism: Homo sapiens
Source: RegNetwork

Targets (9):
- CBX3 (chromobox 3)
- ETV6 (ETS variant transcription factor 6)
- ETV7 (ETS variant transcription factor 7)
- H1-5 (H1.5 linker histone, cluster member)
- H4C16 (H4 histone 16)
- L3MBTL1 (L3MBTL histone methyl-lysine binding protein 1)
- MYC (MYC proto-oncogene, bHLH transcription factor)
- RB1 (RB transcriptional corepressor 1)
- RUNX1 (RUNX family transcription factor 1)
